Organism: Homo sapiens
Source: ChEA3 tissue library, muscle
Content: genes co-expressed with the factor in samples of this tissue

Co-expressed genes (300):
BCLAF3, ZNF891, ZNF383, ZNF280D, DLEU1, SHPRH, RP11-9J18.1, USP8, LRIG2, ZNF549, C2orf92, ZNF546, ZNF674, ZNF529, ZNF506, ZNF347, POLR1HASP, ZNF765, CFAP70, ZFP14, FRG1HP, MTO1, ZNF345, CCDC144BP, BX004987.1,
RP11-1023L17.1, CHRM5, BMS1P1, GABPB2, ZNF527, CATSPER2, SRARP, GOLGA8R, ZNF773, FBXL20, USP49, KIF27, SLC35E3, ZNF793, ZNF225, GPALPP1, RP11-226E21.4, CCDC180, ZNF791, LRCH3, RP11-515E23.1, RP11-551L14.4, ABRAXAS1, SLC25A16, ZNF44,
SIGLEC10, ZNF37A, DNAI4, ZNF829, HLA-L, ZNF283, CROCCP3, LILRB4, ZNF19, ZNF766, TCF23, CTD-2026D20.3, SCIMP, AGO3, TRIM52, ZNF431, ZNF780A, LILRA2, KRABD5, ZNF493, MBD5, ZBTB25, RP11-111M22.2, ZNF717, SLC38A6,
LINS1, MAGI2, LRRC57, ZNF429, ZNF814, THAP6, ZNF562, HYKK, ZNF440, RP11-386I23.1, TYW5, WFDC11, SSTR2, ZNF470, EPC1, ZNF382, VPS13B, CARF, SUGT1, DNAL1, ZNF490, MCPH1, METTL8, CCDC66, ZNF675,
FMO5, SMAD2, PPP5D1P, ZNF70, ZNF660, TRDMT1, CECR7, RP11-124L9.2, RP11-568K15.1, INSL6, FAM227A, CCDC171, RBM28, RP11-307A17.2, ZNF426, MACROD2, ZNF585A, ZNF568, WHAMMP3, CHST12, LRRC74B, ZNF785, F2RL3, FAM47E, ALG11,
PIK3C3, IKZF3, TSPAN10, SPN, CCDC30, ZNF713, SANBR, PLEKHD1, TUNAR, ZNF626, SLC35A3, TPH2, NEDD4, CSPG4P12, AC156455.2, RP11-454F8.2, AC004076.7, ZNF445, OLA1P3, SLC60A2, RPS6KA5, SCAI, C12orf76, ZNF571, ERVW-1,
WDR89, DISP2, RP11-646I6.3, AK9, SLC24A4, EPB41L4A, ZNF736, AKR1B15, SLC44A3-AS1, RP11-507M3.1, FER1L5, SLC35F4, ZNF26, C4BPB, TPTE2P2, MAPKAPK5, C12orf60, RPAP2, KIR3DX1, YWHAQP5, AL354822.1, TMEM236, NCMAP, RP11-58E21.1, SLC14A2,
CDKL5, FAM221A, CTD-2554C21.2, SLC27A5, OR7D2, NOPCHAP1, ZC3H12D, PAAF1, AP3B2, ZNF264, FERRY3, CATSPERG, ZNF611, GK5, ZBTB37, MLANA, MTHFD2L, TEX9, MCM9, FRRS1L, CA5B, EFCAB11, INPP5B, GFI1B, CAPS2,
RP11-169L17.3, CA5A, TMEM161B, AC000367.1, CASP10, GTF2IP7, ABCC9, ZNF430, ANKLE1, ZNF101, ZNF480, ALPK1, MCF2L2, ZNF154, ZNF200, SETMAR, CATSPERB, KIN, SCG3, RP11-526A4.1, ERCC4, POLK, TPRXL, C2orf81, BCL2L14,
ICE2, RP1-76C18.1, LCLAT1, CCDC144A, BAZ2B, ZNF621, RRN3P1, ZNF483, AC002429.5, GLB1L3, ZNF665, NPAP1, ANKRD20A5P, SLFN12L, HINFP, UGT1A1, TIGD1, POU5F2, SPEF2, RP1L1, NPFFR1, PDP2, NIBAN3, CCL22, LINC00680,
PDE6A, FAM153CP, CCDC148, ZNF234, SMG1P7, ZNF585B, CFAP92, METTL2B, TTC34, CTCFL, KLF8, HELB, NANOG, AC008072.1, CCDC144CP, HCAR1, KIAA2012, ZNF471, CLN5, TPTEP1, SLC6A20, P2RX7, HYCC2, FAM228B, ZBTB8A,
XPNPEP3, SNX18P3, ANXA13, ZBTB8B, YIPF4, C15orf40, WHAMMP2, ZRANB3, NAPG, ANGEL2, SPATA6L, SNX29P2, LY9, VTI1A, PRDM5, PEX26, PLPP2, ZNF37BP, KIAA1328, SIGLEC8, CYP4F8, HSD17B2, ZNF519, CLEC2D, RP11-455G16.1

Transcription factor: ZNF605 (zinc finger protein 605)
